acetate conversion to acetyl-CoA
Mus musculus, MouseCyc, ConsensusPathDB

Genes (3):
Acss2 Acss3 Acss1
